Disease: autosomal dominant intellectual developmental disorder 26
Species: Mus musculus
Database: Rat Genome Database disease ontology annotations
Description: An autosomal dominant intellectual developmental disorder that has material basis in an autosomal dominant mutation of the AUTS2 gene on chromosome 7q11.22.
Identifier: DOID:0070056
Synonyms: autosomal dominant mental retardation 26; autosomal dominant non-syndromic intellectual disability 26; MRD26
Parent terms: is a autosomal dominant intellectual developmental disorder
Evidence codes: IAGP association of genotype and phenotype; ISO sequence orthology

Genes annotated directly (4):
- Kmt2d (lysine (K)-specific methyltransferase 2D): ISO from ClinVar PMID:25741868
- Ryr1 (ryanodine receptor 1, skeletal muscle): ISO from ClinVar PMID:11575529
- Auts2 (autism susceptibility candidate 2): IAGP from MouseDO; ISO from OMIM; ISO from ClinVar PMID:17576681
- Mycbp2 (MYC binding protein 2, E3 ubiquitin protein ligase): ISO from ClinVar PMID:25741868
